# neural crest-derived stem cell

Organism: Homo sapiens
Source: Harmonizome dataset TISSUES Text-mining Tissue Protein Expression Evidence Scores
Set type: tissue
Association: protein-tissue associations from automated text-mining of biomedical literature
Measurement: association by text-mining

Genes (36):
DPF3, DLX2, COL8A2, WDR5, ATP1A4, CHD7, DLX3, ATP1A1, FLI1, SRMS, RSPO1, NES, GDNF, SOX10, SLC4A4, DLX5, LGR5, PITX2, EWSR1, EDN3, EDNRB, MRAP, SLC1A3, SOX2, SP7,
NANOG, KLF4, PAX6, CA2, HNF4A, MNX1, CDC42, NGFR, CDH2, RUNX2, MAP2
